Compound: 8-AZAGUANINE
Species: Homo sapiens
Database: DSigDB
Evidence: PubChem bioassay activity

Targets (7):
- APOBEC3F (apolipoprotein B mRNA editing enzyme catalytic subunit 3F): Potency 3.5277 uM; Potency 3.9582 uM; Potency 6.5131 uM; Potency 9.2 uM
- HBB (hemoglobin subunit beta): Potency 0.7943 uM; Potency 2.51189 uM
- HIF1A (hypoxia inducible factor 1 subunit alpha): Potency 7.9433 uM
- MITF (melanocyte inducing transcription factor): AC50_uM 0.875 uM
- NR2E3 (nuclear receptor subfamily 2 group E member 3)
- SMARCA2 (SWI/SNF related BAF chromatin remodeling complex subunit ATPase 2)
- TDP1 (tyrosyl-DNA phosphodiesterase 1): Potency 1.9953 uM; Potency 6.3096 uM; Potency 7.3078 uM
